Gene set: Cul2-RING ubiquitin ligase complex (GO:0031462)
Species: Danio rerio
Database: FishEnrichr library GO Cellular Component 2018
Set type: genes annotated to a Gene Ontology cellular component

Genes (9):
- si:ch1073-82l19
- rbx1 (ring-box 1, E3 ubiquitin protein ligase)
- zswim5 (zinc finger, SWIM-type containing 5)
- zyg11 (zyg-11 family member, cell cycle regulator)
- arih1 (ariadne ubiquitin-conjugating enzyme E2 binding protein homolog 1 (Drosophila))
- zswim8 (zinc finger, SWIM-type containing 8)
- rnf7 (ring finger protein 7)
- zer1 (zyg-11 related, cell cycle regulator)
- cul2 (cullin 2)
